Organism: Homo sapiens
Source: Harmonizome dataset HPO Gene-Disease Associations
Set type: phenotype
Association: gene-phenotype associations by mapping disease genes to disease phenotypes
Measurement: association by data aggregation

Genes (505):
AAAS ABCA12 ABCA3 ABCD3 ABCD4 ACADSB ACADVL ACE ACOX1 ACTA1 ACTA2 ACVR1 ACVRL1 ADA2 ADAMTS13 ADAMTSL2 ADCY6 AGGF1 AGK AGRN AGT AGTR1 AGXT AHDC1 AHI1
AIFM1 AIP ALAD ALAS2 ALDH7A1 ALMS1 ALPL AMER1 ARL13B ARX ASAH1 ASCL1 ASNS ATP5F1A ATRX B9D1 BAG3 BCHE BCS1L BDNF BIN1 BMPER BMPR2 BOLA3 BRAT1
BTD BUB1 BUB1B BUB3 CA5A CALR CASR CAV1 CC2D2A CCBE1 CCDC39 CCN2 CCR6 CDC6 CDKL5 CDT1 CEP126 CEP290 CEP41 CEP57 CFAP298 CFL2 CHAT CHD7 CHMP2B
CHRNA1 CHRNB1 CHRND CHRNE CHRNG CISD2 CLCF1 CLCN7 CNTN1 CNTNAP1 COA5 COL11A1 COL11A2 COL1A1 COL1A2 COL2A1 COL3A1 COL6A1 COL6A2 COL6A3 COLQ COX10 COX14 COX15 COX20
COX6B1 COX7B CPLANE1 CPOX CPS1 CPT2 CREBBP CRLF1 CRYAB CSF2RA CSF2RB CSPP1 CTLA4 CTSD CTSK CUL7 CYB5A CYB5R3 CYP27A1 D2HGDH DCTN1 DES DLL3 DMD DMPK
DNA2 DNAAF11 DNAAF19 DNAAF3 DNAAF4 DNAAF5 DNAH11 DNAI1 DNAL1 DNASE1L3 DNM2 DOK7 DPAGT1 DPM1 DRC2 DSC2 DST DYNC2H1 DYNC2I1 DYNC2I2 EDA EDN3 EFEMP2 EFTUD2 EIF2AK4
EIF4A3 ELP1 ENG EPOR ERBB3 ERBB4 ERF ETFA ETFB ETFDH EXOSC3 FAM111A FAM20C FASTKD2 FAT4 FBLN5 FBN1 FBP1 FGFR1 FGFR2 FGFR3 FHL1 FKBP10 FKRP FKTN
FLNA FLNB FLNC FOXF1 FOXG1 FOXI1 FOXRED1 FUCA1 G6PC3 GAA GATA2 GBA1 GDNF GJA1 GLA GLRA1 GLUL GM2A GMPPA GMPPB GNA11 GNAI3 GNE HADHA HADHB
HBA1 HBB HBG2 HCCS HES7 HEXA HLA-B HLA-DPB1 HLA-DRB1 HLCS HMBS HRAS HSPD1 HSPG2 HYDIN IDH1 IDH2 IDS IDUA IFT140 IFT172 IFT80 IGHMBP2 IGHV4-34 IL12B
IL1RN INPP5E INPPL1 INVS IRF5 ISCU ITGA3 JAK2 JPH2 KAT6B KCNJ10 KIAA0319L KIF7 KLHL41 KRT14 KRT16 KRT17 KRT5 KRT6A KRT6B LAMA2 LAMA3 LBR LFNG LIAS
LIFR LIG4 LMNA LRP5 LRPPRC LYRM4 LYRM7 MAGEL2 MAMLD1 MATR3 MCCC1 MCCC2 MCM4 MECP2 MEGF10 MESP2 MGME1 MID1 MKS1 MLX MMAA MMAB MMUT MOGS MPC1
MPL MRPL3 MT-CO1 MT-CO2 MT-CO3 MT-ND1 MT-ND4 MT-ND5 MT-ND6 MT-TF MT-TH MT-TL1 MT-TQ MT-TS1 MT-TS2 MT-TW MTM1 MTRR MUSK MVK MYD88 MYH7 NAGS NBN NDN
NDUFA1 NDUFA10 NDUFA11 NDUFA12 NDUFA2 NDUFA9 NDUFAF1 NDUFAF2 NDUFAF3 NDUFAF4 NDUFAF5 NDUFAF6 NDUFB3 NDUFB9 NDUFS1 NDUFS2 NDUFS3 NDUFS4 NDUFS6 NDUFS7 NDUFS8 NDUFV1 NDUFV2 NEB NFIX
NFU1 NKX2-1 NME8 NOD2 NPC2 NPHP1 NPHS1 NRXN1 NSUN2 NTNG1 NUBPL OCRL ODAD1 ODAD2 OFD1 ORC1 ORC4 ORC6 OTX2 OXCT1 PAX3 PCCA PCCB PCK1 PDE6D
PDHA1 PET100 PEX1 PEX10 PEX11B PEX12 PEX13 PEX14 PEX16 PEX19 PEX2 PEX26 PEX3 PEX5 PEX6 PEX7 PGM1 PHOX2B PHYH PIGT PIP5K1C PKHD1 PLCB4 PLEC PLEKHG5
PLOD1 PLOD2 PLP1 PMP22 POLG POLR1C POLR1D POMK POMT2 PRKAG2 PRKCSH PRNP PRPS1 PRRX1 PRTN3 PSAP PSMB8 PTEN PTPN22 RAI1 RAPSN RARS2 REN RET RMRP
RNU4ATAC RPGRIP1L RPS6KA3 RSPH4A RSPH9 RUNX2 RYR1 SARS2 SBDS SCARF2 SCN2A SCN4A SCN5A SCO2 SDHA SEC63 SELENON SEMA3E SEPTIN9 SF3B4 SFTPA2 SFTPB SFTPC SH2B3 SH3BP2
SKI SLC12A6 SLC25A1 SLC25A20 SLC25A3 SLC26A2 SLC26A4 SLC2A10 SLC34A2 SLC52A2 SLC52A3 SLC6A5 SLC7A7 SMAD4 SMN1 SMPD1 SNRPN SNX10 SOD1 SOX9 SPAG1 SPEG STAC3 STAT5B STRA6
STT3B SUCLA2 SUCLG1 SURF1 SYNE2 TACO1 TARDBP TBX2 TBX4 TCF4 TCIRG1 TCOF1 TCTN1 TCTN2 TCTN3 TECPR2 TET2 TGFB1 THPO TK2 TMEM138 TMEM216 TMEM231 TMEM237 TMEM67
TMEM70 TNFSF11 TNNT1 TNPO3 TNXB TPI1 TPM2 TPM3 TREX1 TRPV4 TSC1 TSC2 TSFM TSPYL1 TTC21B TWIST1 UBA1 UBE3B VCL VRK1 WAS WDR19 WDR35 WFS1 WIPF1
YARS2 ZC4H2 ZMPSTE24 ZMYND10 ZNF423

Gene list: functional respiratory abnormality
This category describes not-primarily structural lesions. (Human Phenotype Ontology, HP_0002795)
Link: http://compbio.charite.de/hpoweb/showterm?id=HP:0002795
